Organism: Homo sapiens
Source: miEAA, miRTarBase mature

microRNAs (31):
hsa-miR-1225-5p, hsa-miR-1229-5p, hsa-miR-1257, hsa-miR-128-3p, hsa-miR-1303, hsa-miR-219a-2-3p, hsa-miR-3120-3p, hsa-miR-3616-3p, hsa-miR-4282, hsa-miR-4510, hsa-miR-4651, hsa-miR-555, hsa-miR-6079, hsa-miR-608, hsa-miR-6127, hsa-miR-6129, hsa-miR-6130, hsa-miR-6133, hsa-miR-6731-5p, hsa-miR-6732-5p, hsa-miR-6752-5p, hsa-miR-6756-5p, hsa-miR-6758-3p, hsa-miR-6760-5p, hsa-miR-6766-5p,
hsa-miR-6782-5p, hsa-miR-6809-5p, hsa-miR-6842-5p, hsa-miR-6873-5p, hsa-miR-7110-5p, hsa-miR-8085

microRNA set: DCX
